cholesterol metabolic process (GO:0008203)
Rattus norvegicus, miEAA, GO Annotations indirect mature

microRNAs (12):
rno-miR-9a-5p rno-miR-29c-3p rno-miR-182 rno-miR-210-3p rno-miR-29b-3p rno-miR-107-3p rno-miR-195-5p rno-miR-7a-5p rno-miR-29a-3p rno-miR-19b-3p rno-miR-30a-5p rno-miR-103-3p
